# metanephric macula densa development

Organism: Homo sapiens
Source: Gene Ontology annotations
Aspect: biological process
Evidence codes: IEA electronic annotation; ISS sequence or structural similarity

The process whose specific outcome is the progression of the metanephric macula densa over time, from its formation to the mature structure. The metanephric macula densa is an area of specialized cells in the distal tubule of the metanephros that makes contact with the vascular pole of the glomerulus.

Genes annotated directly (1):
- POU3F3 (POU class 3 homeobox 3): involved in, ISS; IEA

Identifier: GO:0072227
Parent terms: is a macula densa development; is a metanephric nephron epithelium development; part of metanephric juxtaglomerular apparatus development
